Set: actin filament bundle organization (GO:0061572)
Species: Drosophila melanogaster
Database: FlyEnrichr library GO Biological Process 2018
Set type: genes annotated to a Gene Ontology biological process

Genes (21):
Rac2, DAAM, Rac1, IKKepsilon, Src42A, Khc, wash, Sb, Fim, FER, Rho1, IRSp53, Actn, jvl, bnk, f, hts, sn, CG10984, ctp, Mtl
